GO term: peristalsis
Species: Sus scrofa
Database: Gene Ontology annotations
Description: A wavelike sequence of involuntary muscular contraction and relaxation that passes along a tubelike structure, such as the intestine, impelling the contents onwards.
Identifier: GO:0030432
Parent terms: is a phasic smooth muscle contraction
Aspect: biological process
Evidence codes: IEA electronic annotation

Genes annotated directly (2):
- TIFAB (TIFA inhibitor): involved in, IEA
- NEUROG1 (neurogenin 1): involved in, IEA
